# CCDC6

Organism: Homo sapiens
Source: Enrichr library BioPlex 2017
Set type: proteins that physically interact with the named protein or belong to its complex
Resource: http://bioplex.hms.harvard.edu/

Genes (27):
- APC (APC regulator of Wnt signaling pathway)
- C1S (complement C1s)
- CCDC102A (coiled-coil domain containing 102A)
- CEP55 (centrosomal protein 55)
- EXOC1 (exocyst complex component 1)
- FBXO42 (F-box protein 42)
- LPXN (leupaxin)
- LZTS3 (leucine zipper tumor suppressor family member 3)
- MAFF (MAF bZIP transcription factor F)
- MTUS2 (microtubule associated scaffold protein 2)
- NECAB1 (N-terminal EF-hand calcium binding protein 1)
- PCBP3 (poly(rC) binding protein 3)
- PDE4DIP (phosphodiesterase 4D interacting protein)
- PPP2CB (protein phosphatase 2 catalytic subunit beta)
- PPP4C (protein phosphatase 4 catalytic subunit)
- PPP4R1 (protein phosphatase 4 regulatory subunit 1)
- PPP4R2 (protein phosphatase 4 regulatory subunit 2)
- PPP4R3A (protein phosphatase 4 regulatory subunit 3A)
- PPP4R3B (protein phosphatase 4 regulatory subunit 3B)
- RALBP1 (ralA binding protein 1)
- RASSF7 (Ras association domain family member 7)
- RPTOR (regulatory associated protein of MTOR complex 1)
- TCP10L (t-complex 10 like)
- TRPC4AP (transient receptor potential cation channel subfamily C member 4 associated protein)
- ZNF331 (zinc finger protein 331)
- ZNF444 (zinc finger protein 444)
- ZNF445 (zinc finger protein 445)
